Organism: Homo sapiens
Source: miEAA, HMDD precursor

microRNAs (5):
hsa-mir-10a, hsa-mir-29a, hsa-mir-29b-1, hsa-mir-30a, hsa-mir-29b-2

microRNA set: Leukemia, Myeloid, Chronic-Phase
